Organism: Dictyostelium discoideum
Source: Gene Ontology annotations
Aspect: molecular function
Evidence codes: IBA biological aspect of ancestor; IEA electronic annotation

Genes annotated directly (3):
- mre11: enables, IEA
- polD1 (DNA polymerase delta catalytic subunit): enables, IBA
- DDB_G0282531 (tatD-related DNAse): enables, IBA

Further genes annotated to more specific terms (6):
apeA, DDB_G0274351, DDB_G0283189, DDB_G0285657, exdl2A, exdl2B

GO term: 3'-5'-DNA exonuclease activity
Catalysis of the sequential cleavage of mononucleotides from a free 3' terminus of a DNA molecule.
Identifier: GO:0008296
Synonyms: 3'-5' exodeoxyribonuclease activity; 3'-5'-exodeoxyribonuclease activity
Parent terms: is a 3'-5' exonuclease activity; is a DNA exonuclease activity, producing 5'-phosphomonoesters
Child terms with annotated genes: single-stranded DNA 3'-5' DNA exonuclease activity (5); double-stranded DNA 3'-5' DNA exonuclease activity (1)
